# g-protein beta/gamma-subunit complex

Organism: Homo sapiens
Source: Harmonizome dataset COMPARTMENTS Text-mining Protein Localization Evidence Scores
Set type: cellular component
Association: protein-cellular component associations from automated text-mining of biomedical literature
Measurement: association by text-mining

The heterodimer formed by the beta and gamma subunits of a heterotrimeric G protein, which dissociates from the alpha subunit upon guanine nuclotide exchange. (Gene Ontology, GO_0031680)

Genes (12):
- GNB5 (G protein subunit beta 5)
- HBG2 (hemoglobin subunit gamma 2)
- SUCLG2 (succinate-CoA ligase GDP-forming subunit beta)
- NPW (neuropeptide W)
- RGS6 (regulator of G protein signaling 6)
- RAP1GAP (RAP1 GTPase activating protein)
- GNAT3 (G protein subunit alpha transducin 3)
- LRPAP1 (LDL receptor related protein associated protein 1)
- RGS11 (regulator of G protein signaling 11)
- RGS7 (regulator of G protein signaling 7)
- NR3C1 (nuclear receptor subfamily 3 group C member 1)
- EGFR (epidermal growth factor receptor)
